Organism: Homo sapiens
Source: LncTarD

Positively regulated targets (1):
- ATG5 (autophagy related 5): Prostate cancer, ceRNA(miR-216b-5p), cell proliferation(+);apoptosis process(-); PMID 31570703

Targets, other relation (1):
- PTBP3 (polypyrimidine tract binding protein 3): Prostate cancer, interact with protein, cell proliferation(+);apoptosis process(-); PMID 31570703

Regulator (lncRNA or gene): IDH1-AS1 (IDH1 antisense RNA 1)
